Chmp5
Mus musculus, miEAA, miRTarBase mature

microRNAs (4):
mmu-miR-1264-3p, mmu-miR-1958, mmu-miR-3069-5p, mmu-miR-5134-5p
